# NADP binding

Organism: Xenopus tropicalis
Source: Gene Ontology annotations
Aspect: molecular function
Evidence codes: IBA biological aspect of ancestor; IEA electronic annotation; ISS sequence or structural similarity

Binding to nicotinamide-adenine dinucleotide phosphate, a coenzyme involved in many redox and biosynthetic reactions; binding may be to either the oxidized form, NADP+, or the reduced form, NADPH.

Genes annotated directly (5):
- LOC100490887 (NAD(P) transhydrogenase, mitochondrial): enables, IBA
- dhcr7 (7-dehydrocholesterol reductase): enables, ISS
- dhfr (dihydrofolate reductase): enables, IEA; IBA
- nnt (nicotinamide nucleotide transhydrogenase): enables, IBA
- dpyd (dihydropyrimidine dehydrogenase): enables, IBA

Genes annotated directly: enables, IEA (26):
- LOC100489254 (dimethylaniline monooxygenase [N-oxide-forming] 5)
- nos3 (nitric oxide synthase 3)
- fmo5 (flavin containing dimethylaniline monoxygenase 5 gene 1)
- hmgcr (3-hydroxy-3-methylglutaryl-CoA reductase)
- h6pd (hexose-6-phosphate dehydrogenase (glucose 1-dehydrogenase))
- MGC89174 (MGC89174 protein)
- ndor1 (NADPH dependent diflavin oxidoreductase 1)
- LOC100489408 (dimethylaniline monooxygenase [N-oxide-forming] 2)
- LOC100492603 (dimethylaniline monooxygenase [N-oxide-forming] 2-like)
- fmo2 (flavin containing dimethylaniline monooxygenase 2)
- aspdh (aspartate dehydrogenase domain containing)
- gapdh (glyceraldehyde-3-phosphate dehydrogenase)
- fmo1 (flavin containing monooxygenase 1)
- fmo5.2 (flavin containing dimethylaniline monoxygenase 5 gene 2)
- nos2 (nitric oxide synthase 2)
- hibadh (3-hydroxyisobutyrate dehydrogenase)
- LOC100486206
- por (P450 (cytochrome) oxidoreductase)
- LOC100489107 (dimethylaniline monooxygenase [N-oxide-forming] 5)
- g6pd (glucose-6-phosphate dehydrogenase)
- gsr (glutathione reductase)
- glyr1 (glyoxylate reductase 1 homolog)
- nos1 (nitric oxide synthase 1)
- pgd (phosphogluconate dehydrogenase)
- fmo4l (flavin-containing monooxygenase FMO GS-OX-like 4 like)
- fmo3 (flavin containing dimethylaniline monoxygenase 3)

Further genes annotated to more specific terms (2):
qdpr, cryz

Identifier: GO:0050661
Synonyms: nicotinamide adenine dinucleotide phosphate binding
Parent terms: is a adenyl nucleotide binding
Child terms with annotated genes: NADPH binding (2)
